Organism: Homo sapiens
Source: miEAA, GO Annotations indirect mature

microRNAs (160):
hsa-let-7a-3p, hsa-let-7b-3p, hsa-let-7b-5p, hsa-let-7c-5p, hsa-let-7f-1-3p, hsa-let-7f-2-3p, hsa-miR-1185-1-3p, hsa-miR-1185-2-3p, hsa-miR-1207-5p, hsa-miR-1227-3p, hsa-miR-1245b-3p, hsa-miR-1246, hsa-miR-1257, hsa-miR-125a-5p, hsa-miR-125b-5p, hsa-miR-1272, hsa-miR-1273h-5p, hsa-miR-1277-5p, hsa-miR-128-3p, hsa-miR-129-1-3p, hsa-miR-1297, hsa-miR-142-3p, hsa-miR-149-5p, hsa-miR-155-5p, hsa-miR-15a-5p,
hsa-miR-15b-5p, hsa-miR-16-5p, hsa-miR-182-5p, hsa-miR-183-5p, hsa-miR-190a-3p, hsa-miR-1910-5p, hsa-miR-1914-3p, hsa-miR-193b-3p, hsa-miR-195-5p, hsa-miR-199a-5p, hsa-miR-203a-3p, hsa-miR-20b-3p, hsa-miR-221-5p, hsa-miR-224-5p, hsa-miR-23a-3p, hsa-miR-25-3p, hsa-miR-26a-1-3p, hsa-miR-26a-5p, hsa-miR-26b-5p, hsa-miR-27a-3p, hsa-miR-27b-3p, hsa-miR-29a-3p, hsa-miR-29a-5p, hsa-miR-29b-3p, hsa-miR-3065-3p,
hsa-miR-30b-3p, hsa-miR-30c-1-3p, hsa-miR-30c-2-3p, hsa-miR-3127-5p, hsa-miR-3145-5p, hsa-miR-3184-5p, hsa-miR-32-5p, hsa-miR-324-5p, hsa-miR-331-3p, hsa-miR-335-5p, hsa-miR-33a-3p, hsa-miR-346, hsa-miR-34a-5p, hsa-miR-3606-3p, hsa-miR-3606-5p, hsa-miR-361-3p, hsa-miR-3622a-3p, hsa-miR-3622b-3p, hsa-miR-363-3p, hsa-miR-367-3p, hsa-miR-3679-3p, hsa-miR-3689a-3p, hsa-miR-3689b-3p, hsa-miR-3689c, hsa-miR-369-3p,
hsa-miR-374a-5p, hsa-miR-374b-5p, hsa-miR-375-3p, hsa-miR-377-3p, hsa-miR-378j, hsa-miR-383-3p, hsa-miR-3918, hsa-miR-3940-5p, hsa-miR-409-3p, hsa-miR-409-5p, hsa-miR-410-3p, hsa-miR-412-3p, hsa-miR-423-5p, hsa-miR-425-5p, hsa-miR-4270, hsa-miR-4300, hsa-miR-4308, hsa-miR-4310, hsa-miR-4425, hsa-miR-4436b-3p, hsa-miR-4441, hsa-miR-4450, hsa-miR-4465, hsa-miR-4506, hsa-miR-4507,
hsa-miR-4632-5p, hsa-miR-4643, hsa-miR-4680-5p, hsa-miR-4710, hsa-miR-4763-3p, hsa-miR-4789-5p, hsa-miR-4790-3p, hsa-miR-493-5p, hsa-miR-501-5p, hsa-miR-5011-5p, hsa-miR-513a-3p, hsa-miR-513c-3p, hsa-miR-5194, hsa-miR-548c-3p, hsa-miR-5591-5p, hsa-miR-5683, hsa-miR-5692b, hsa-miR-5692c, hsa-miR-5697, hsa-miR-6073, hsa-miR-6083, hsa-miR-6090, hsa-miR-616-5p, hsa-miR-6515-3p, hsa-miR-6721-5p,
hsa-miR-6726-5p, hsa-miR-6734-5p, hsa-miR-6735-5p, hsa-miR-6738-5p, hsa-miR-6754-3p, hsa-miR-6754-5p, hsa-miR-6757-3p, hsa-miR-6765-3p, hsa-miR-6779-5p, hsa-miR-6780a-5p, hsa-miR-6787-3p, hsa-miR-6788-5p, hsa-miR-6821-3p, hsa-miR-6827-5p, hsa-miR-6839-5p, hsa-miR-6879-5p, hsa-miR-6889-3p, hsa-miR-7157-5p, hsa-miR-744-5p, hsa-miR-769-5p, hsa-miR-7843-5p, hsa-miR-8064, hsa-miR-8073, hsa-miR-8485, hsa-miR-877-3p,
hsa-miR-887-5p, hsa-miR-9-5p, hsa-miR-920, hsa-miR-92a-1-5p, hsa-miR-92a-3p, hsa-miR-92b-3p, hsa-miR-942-5p, hsa-miR-96-5p, hsa-miR-98-3p, hsa-miR-99b-3p

microRNA set: positive regulation of mitochondrial outer membrane permeabilization involved in apoptotic signaling pathway (GO:1901030)
